Gene set: VB10(WBbt:0004625)
Species: Caenorhabditis elegans
Database: WormEnrichr library Anatomic Associations WormBase 2018
Set type: genes associated with an anatomical structure

Genes (10):
ace-2, bnc-1, ceh-12, cfi-1, cho-1, dbl-1, del-1, pag-3, unc-17, unc-6
